Organism: Mus musculus
Source: Enrichr library Allen Brain Atlas
Set type: genes expressed above or below the brain average in a brain structure
Resource: http://www.brain-map.org/

Up-regulated or higher (301):
Mst1, Mfng, C14ORF93, Kdm3a, Alg8, Lingo3, Enpp6, Rasd2, Npepl1, Pdyn, Itga5, Irak4, Dlx6, Pheta2, Tet1, Zfp473, Kcnj2, Spn, Pard3, Cd80, Adcy5, Acer3, Mov10l1, Plcxd3, Sema3e,
Slc25a13, Sox10, Rab31, Bcr, Wdr5, Acbd7, Naglu, Eif2a, Mcoln2, Tmem8b, Slc17a8, Trim59, Pde10a, Cd4, Atad2b, Poli, Mrps16, Pbx1, Nrip2, Man1a, Spsb2, Bbs10, Dbndd2, Trpc7, Gbx1,
Ppp1r16b, OR7C1, Tmem164, Fcgbp, Stk26, Kcnq5, Rps6ka5, Sowaha, Sgk2, Hoxb8, Kprp, Adarb2, Cd9, Apol6, Emx1, Nr1i3, Aass, Gjd4, Npc2, Ucma, Nup93, Tmem120b, Cebpd, Cyp2s1, Smad4,
Htr1b, Birc7, Gabrg1, Zswim6, Ccdc33, Ccdc27, Comt, Cd44, Spock3, Tmem88, Gata3, Ffar2, Rhoh, Scube3, Vegfc, Lmo7, Tprg1, Pyroxd2, Kcnj4, Tacr1, Cenpw, Dusp29, Syce1, Gpr83, Pttg1ip,
Abca9, Samd5, Crisp2, C11ORF94, Stard9, Cd5, Opalin, Evi2a, Tsen34, Polr1f, Slc40a1, Rxfp2, Mchr1, Il36g, Galnt6, Mboat1, Fbxl8, Mcm4, Unc5b, Mme, Elfn1, Pmepa1, Chrm4, Ambn, Evx2,
Sycp1, Sytl4, Pcdhb3, Myo1d, Trpc5, OR5J2, Chmp1b, Trim65, Ankrd53, Spast, Speg, Slc23a1, Gpr88, Senp2, Golga7, Slc44a1, Pir, C10ORF90, Il27ra, Gucy1a1, Rassf10, Smyd1, Rasgrp4, Ppp1r2, Tnni1,
Six6, Coch, Or1b1, Tesc, Cbr3, Sdhc, Cpne5, Prrt4, Apln, Tmc4, Tbc1d8, Lss, Trmt2b, Acy1, Sra1, Atp8b3, Npat, Ccl20, Aff3, Hexb, Csrp1, Catsperb, Isoc1, Cyth2, Esrrg,
Cdc42ep2, Araf, Cdc42ep3, Napsa, Asb11, Ufsp1, Tmem17, Drd1, Pde7b, Mn1, Crabp1, Otos, Mef2a, Wdr64, Tcp11x2, Plekhb1, Tspan2, Sytl5, Wfs1, Spg7, Ccdc116, Ppp1r9a, Sgms2, Hoxc10, Ngfr,
Rgs2, Ergic2, Scfd2, Ccnj, Gprin3, Itk, Slc35d3, Clca2, Slc16a8, Strn, OR1L6, Myo15a, Mnx1, Slc17a3, Klf8, Cacng4, Ntrk1, Opn1sw, Meis2, Gpa33, Aurkc, Mycbp, Mia2, Adora2a, Gsg1l,
C20ORF173, Bmper, Ifng, Drd2, Acer1, Sun2, Cxcr4, Cpa3, Ric8b, C3ORF70, Ltv1, C3ORF14, Bcl11b, Lancl3, Magi3, Rasgrp2, Mblac2, Clic4, Scin, Wfdc5, Pigb, Sema3c, Gpr33, Serpina9, C19ORF38,
Frmd8, Gnal, Tssk3, Nckap5, Ccng2, Nanog, Rgs9, Gabrd, Zp2, Or6a2, ZNF595, Rgs20, Olfml1, Mthfd2l, Rasl11a, Tomm70a, Lzic, Inf2, Lef1, Cdk19, CMTM2, Olig1, Kcna4, Acvr1c, Megf10,
ZNF189, Dock10, Creb5, Gpr6, Tmprss11d, Ebf4, Il5ra, Clip4, F5, Lrrtm4, Zfp641, Traip, Slc25a26, Spc24, Ivns1abp, Lhx6, Dcbld2, Gpx1, Senp8, Akap1, Pik3c2b, Oprd1, Or10s1, Sertad4, Flrt3,
Ddx59

Down-regulated or lower (300):
Grp, Abt1, Ccr10, Adam33, Adcy7, Adcyap1, Aifm3, Akr1d1, Alkbh3, Ankrd49, Apoc2, Aqp9, Ar, Arhgap15, Arhgdig, Arid5b, Art5, Tat, Atg7, Barx2, Bbox1, Bdnf, Bet1, Bex3, Bmp10,
Bok, Borcs5, C10ORF32, C11ORF86, C16ORF54, C17ORF74, C22ORF23, C2ORF42, C8ORF37, Cabp4, Cacna1g, Calb2, Camta2, Casp2, Catsper3, Cavin2, Ccdc28b, Ccdc38, Ccl17, Ccne2, Cdc7, Cdh24, Cdk2ap1, Cebpg, Cept1,
Cetn3, Chfr, Chmp2b, Cib3, Clybl, Cmtm4, Cnih2, Cnrip1, Col4a5, Col5a2, Col9a1, Cpsf4l, Cr1l, Crlf2, Crmp1, Crygn, Csnk1g2, Cspp1, Scp2, Ctf1, Cubn, Cul4b, Cxcr2, Cyb5d1, Cyp2e1,
Dcp1b, Dctd, Ddx55, Det1, Dgke, Dmtf1, Dnaaf5, Dnase1l1, Dpm2, Dpm3, Dppa4, Drc3, Dtx1, Ebf2, Eddm3b, Edem1, Eif3k, Elp2, Emg1, Emilin2, Entr1, Ephb3, Erc1, Etfb, Ets1,
Fads2, Fam170b, Fam53c, Fastkd5, Fcho2, Folr2, Fut4, Galns, Gata2, Gba1, Gle1, Golga5, Grm2, Gtf3c2, Hck, Hdac7, Hecw1, Hes3, Hhat, Hmgcs2, Hormad1, Hoxb6, Hsd11b2, Hsd3b7, Ifnk,
Ift172, Ift81, Igfbp5, Igsf1, Il1r2, Ints12, Ints8, Kat8, Kcnj6, Kdm6a, Kif12, Kirrel2, Klhl14, Klhl34, Krcc1, Lad1, Lats1, Lctl, Letmd1, Lhx5, Lmna, Lpcat1, Lypd6, Lyrm1, Lztfl1,
Mageb16, Map2k2, Map2k3, Mapk11, Mars2, Mast1, Mccc1, Metap1, Minpp1, Mmaa, Mogat1, Morn1, Mrgprg, Ms4a7, Msl1, Mtfp1, Myb, NAT6, Ndufb4, Nkg7, Noazfp, Npr2, Nr1d1, Nrg4, Nrn1,
Nt5c1a, Ntf5, Ntng1, Ntrk3, Nubp2, Nudcd2, Nxph4, Or4n5, Or6n1, Orai1, Otx1, P2ry14, P3h1, Pak4, Palm3, Pcbd2, Pcdhac1, Pcdhgb1, Pcsk1, Pdik1l, Pgc, Phlpp2, Phospho2, Pik3ap1, Pkd2l1,
Pla2g10, Plce1, Pou2f3, Ppih, Ppm1g, Prkn, Prmt7, Prnp, Ptcra, Pxmp4, Rabl3, Rbm17, Rbm38, Rbm4b, Rbpj, Rd3, Rhbdf1, Rnf144a, Ros1, Rsu1, Rtn4ip1, Sarm1, Scamp4, Sec24b, Sell,
Slain2, Slamf9, Slc16a10, Slc19a2, Slc35d1, Slc35f5, Slc38a4, Slc38a5, Slc38a7, Slc5a1, Slc5a2, Slc61a1, Slc67a2, Slc7a13, Slc7a6os, Lat2, Slit2, Smarcd2, Smoc1, Snap29, Snrnp35, Snx11, Snx17, Socs3, Sowahb,
Spag5, Spef1, Sprr1a, SULT1C3, Susd2, Susd3, Tas2r142-ps5, Tbc1d23, Tbc1d8b, Tbck, Tbx6, Tcea3, Tespa1, Tgfb1, Tgfb3, Thrsp, Tjp3, Tlr9, Tmed3, Tmem238, Tmprss12, Tnn, Tonsl, Tram2, Trib1,
Trmt11, Ttn, Tymp, Uap1l1, Unc13c, Upf2, Usp15, Usp21, Utp3, Vangl2, Veph1, Vhl, Wbp2nl, Wfikkn1, Yipf2, Zbtb7b, Zcchc2, Zdhhc19, Zfp1, Zfp518b, Zfp628, Zfp661, Zfp711, ZNF208, ZNF778

Set: Globus pallidus, external segment
